Transcription factor: Smarca4 (SWI/SNF related, matrix associated, actin dependent regulator of chromatin, subfamily a, member 4) (part 2 of 5)
Species: Mus musculus
Database: TFLink, small- and large-scale evidence

Targets, continued:
Csde1 Cse1l Csf1 Csf1r Csf2 Csf2ra Csf2rb Csf2rb2 Csf3 Csf3r Csgalnact1 Csgalnact2 Csk Csmd1 Csmd2 Csmd3 Csn1s2a Csn3 Csnk1a1 Csnk1d Csnk1e Csnk1g1 Csnk1g2 Csnk1g3 Csnk2a1
Csnk2a2 Csnk2b Cspg4 Cspg4b Cspg5 Cspp1 Csrnp1 Csrnp2 Csrnp3 Csrp1 Csrp2 Csrp3 Cst11 Cst3 Cst7 Csta2 Csta3 Cstad Cstb Cstdc2 Cstdc4 Cstdc5 Cstdc6 Cstf1 Cstf2
Cstf2t Cstf3 Ctbp1 Ctbp2 Ctbs Ctc1 Ctcf Ctcfl Ctdnep1 Ctdp1 Ctdsp1 Ctdsp2 Ctdspl Ctdspl2 Ctf1 Cth Cthrc1 Ctif Ctla2a Ctla2b Ctla4 Ctnna1 Ctnna2 Ctnna3 Ctnnal1
Ctnnb1 Ctnnbip1 Ctnnbl1 Ctnnd1 Ctnnd2 Ctns Ctps1 Ctps2 Ctr9 Ctrc Ctrl Ctsa Ctsb Ctsc Ctsd Ctse Ctsf Ctsg Ctsh Ctsk Ctsl Ctso Ctss Ctsw Ctsz
Cttn Cttnbp2 Cttnbp2nl Ctu1 Ctu2 Ctxn1 Ctxn2 Ctxnd1 Cubn Cuedc1 Cuedc2 Cul1 Cul2 Cul3 Cul4a Cul4b Cul5 Cul7 Cul9 Cuta Cutal Cutc Cux1 Cux2 Cwc15
Cwc22 Cwc25 Cwc27 Cwf19l1 Cwf19l2 Cwh43 Cx3cl1 Cx3cr1 Cxadr Cxcl1 Cxcl10 Cxcl11 Cxcl12 Cxcl14 Cxcl15 Cxcl16 Cxcl17 Cxcl2 Cxcl3 Cxcl5 Cxcr2 Cxcr3 Cxcr4 Cxcr5 Cxcr6
Cxxc1 Cxxc4 Cxxc5 Cyb561 Cyb561a3 Cyb561d1 Cyb561d2 Cyb5a Cyb5b Cyb5d1 Cyb5d2 Cyb5r1 Cyb5r2 Cyb5r3 Cyb5r4 Cyb5rl Cyba Cybb Cybc1 Cybrd1 Cyc1 Cycs Cyct Cyfip1 Cyfip2
Cygb Cyhr1 Cyld Cyp11a1 Cyp11b1 Cyp11b2 Cyp17a1 Cyp19a1 Cyp1a1 Cyp1b1 Cyp20a1 Cyp21a1 Cyp24a1 Cyp26a1 Cyp26b1 Cyp26c1 Cyp27a1 Cyp27b1 Cyp2a12 Cyp2ab1 Cyp2b10 Cyp2b19 Cyp2c23 Cyp2c55 Cyp2d10
Cyp2d22 Cyp2d34 Cyp2d40 Cyp2j6 Cyp2j9 Cyp2r1 Cyp2s1 Cyp2t4 Cyp2u1 Cyp2w1 Cyp39a1 Cyp3a11 Cyp3a13 Cyp46a1 Cyp4b1 Cyp4f13 Cyp4f15 Cyp4f16 Cyp4f17 Cyp4f18 Cyp4f37 Cyp4f39 Cyp4f40 Cyp4v3 Cyp4x1
Cyp51 Cyp7b1 Cyp8b1 Cypt3 Cypt4 Cyren Cyria Cyrib Cys1 Cysltr1 Cysrt1 Cystm1 Cyth1 Cyth2 Cyth3 Cyth4 Cytip Cytl1 Cyyr1 Czib D030025P21Rik D130043K22Rik D130052B06Rik D16Ertd472e D17H6S53E
D1Pas1 D2hgdh D330020A13Rik D3Ertd751e D430019H16Rik D430041D05Rik D5Ertd579e D630011A20Rik D630036H23Rik D630039A03Rik D630044L22Rik D630045J12Rik D6Ertd527e D7Ertd443e D830039M14Rik D8Ertd738e D930020B18Rik D930048N14Rik Daam1 Daam2 Dab1 Dab2 Dab2ip Dach1 Dach2
Dact1 Dact2 Dact3 Dad1 Dag1 Dagla Daglb Dalrd3 Dand5 Dao Dap Dap3 Dapk1 Dapk2 Dapk3 Dapp1 Dars1 Dars2 Daw1 Daxx Dazap1 Dazap2 Dazl Dbf4 Dbh
Dbi Dbil5 Dbn1 Dbndd1 Dbndd2 Dbnl Dbp Dbr1 Dbt Dbx1 Dcaf1 Dcaf10 Dcaf11 Dcaf12 Dcaf12l1 Dcaf13 Dcaf15 Dcaf17 Dcaf4 Dcaf5 Dcaf6 Dcaf7 Dcaf8 Dcakd Dcbld1
Dcbld2 Dcc Dcdc2a Dcdc2b Dcdc2c Dchs1 Dchs2 Dck Dclk1 Dclk2 Dclk3 Dclre1a Dclre1b Dclre1c Dcn Dcp1a Dcp1b Dcp2 Dcph1 Dcps Dcst1 Dctd Dctn1 Dctn2 Dctn3
Dctn4 Dctn5 Dctn6 Dctpp1 Dcun1d1 Dcun1d2 Dcun1d3 Dcun1d4 Dcun1d5 Dcxr Dda1 Ddah1 Ddah2 Ddb1 Ddb2 Ddc Ddhd1 Ddhd2 Ddi2 Ddias Ddit3 Ddit4 Ddit4l Ddn Ddo
Ddost Ddr1 Ddr2 Ddrgk1 Ddt Ddx1 Ddx10 Ddx11 Ddx17 Ddx18 Ddx19a Ddx19b Ddx20 Ddx21 Ddx23 Ddx24 Ddx25 Ddx27 Ddx31 Ddx39a Ddx39b Ddx3x Ddx4 Ddx41 Ddx42
Ddx43 Ddx46 Ddx47 Ddx49 Ddx50 Ddx51 Ddx52 Ddx54 Ddx55 Ddx56 Ddx59 Ddx6 Ddx60 Deaf1 Decr1 Decr2 Dedd Dedd2 Def6 Def8 Defb1 Defb10 Defb19 Defb20 Defb22
Defb23 Defb28 Defb29 Defb30 Defb38 Defb39 Defb42 Defb47 Defb51 Degs1 Degs1l Degs2 Dek Dele1 Dennd10 Dennd11 Dennd1a Dennd1b Dennd1c Dennd2a Dennd2b Dennd2c Dennd2d Dennd3 Dennd4a
Dennd4b Dennd4c Dennd5a Dennd5b Dennd6a Dennd6b Denr Depdc1a Depdc1b Depdc5 Depdc7 Depp1 Deptor Derl1 Derl2 Derl3 Derpc Des Desi1 Desi2 Det1 Deup1 Dexi Dffa Dffb
Dgat1 Dgat2 Dgcr2 Dgcr6 Dgcr8 Dgka Dgkb Dgkd Dgke Dgkg Dgkh Dgki Dgkk Dgkq Dgkz Dglucy Dguok Dhcr24 Dhcr7 Dhdds Dhdh Dhfr Dhh Dhodh Dhps
Dhrs1 Dhrs11 Dhrs13 Dhrs2 Dhrs3 Dhrs4 Dhrs7 Dhrs7b Dhrs9 Dhtkd1 Dhx15 Dhx16 Dhx29 Dhx30 Dhx32 Dhx33 Dhx34 Dhx35 Dhx36 Dhx37 Dhx38 Dhx40 Dhx57 Dhx58 Dhx8
Dhx9 Diablo Diaph1 Diaph2 Diaph3 Dicer1 Dido1 Dimt1 Dio1 Dio2 Dio3 Dip2a Dip2b Dip2c Dipk1a Dipk1b Dipk1c Dipk2a Diras1 Diras2 Dis3 Dis3l Dis3l2 Disc1 Disp1
Disp2 Disp3 Dixdc1 Dkc1 Dkk1 Dkk3 Dkk4 Dkkl1 Dlat Dlc1 Dld Dlec1 Dleu7 Dlg1 Dlg2 Dlg3 Dlg4 Dlg5 Dlgap1 Dlgap2 Dlgap3 Dlgap4 Dlgap5 Dlk1 Dlk2
Dll1 Dll3 Dll4 Dlst Dlx1 Dlx2 Dlx3 Dlx4 Dlx5 Dlx6 Dmac1 Dmac2 Dmac2l Dmap1 Dmbt1 Dmbx1 Dmc1 Dmd Dmgdh Dmkn Dmpk Dmrt1 Dmrt2 Dmrt3 Dmrta1
Dmrta2 Dmrtb1 Dmrtc2 Dmtf1 Dmtn Dmwd Dmxl1 Dmxl2 Dna2 Dnaaf1 Dnaaf10 Dnaaf19 Dnaaf3 Dnaaf4 Dnaaf5 Dnaaf6 Dnaaf8 Dnah1 Dnah10 Dnah11 Dnah12 Dnah14 Dnah17 Dnah2 Dnah6
Dnah7a Dnah7b Dnah7c Dnah9 Dnai1 Dnai2 Dnai3 Dnai4 Dnai7 Dnaja1 Dnaja2 Dnaja3 Dnaja4 Dnajb1 Dnajb11 Dnajb12 Dnajb13 Dnajb14 Dnajb2 Dnajb3 Dnajb4 Dnajb5 Dnajb6 Dnajb8 Dnajb9
Dnajc1 Dnajc10 Dnajc11 Dnajc12 Dnajc13 Dnajc14 Dnajc15 Dnajc16 Dnajc17 Dnajc18 Dnajc19 Dnajc2 Dnajc21 Dnajc22 Dnajc24 Dnajc25 Dnajc27 Dnajc28 Dnajc3 Dnajc30 Dnajc4 Dnajc5 Dnajc5g Dnajc6 Dnajc7
Dnajc8 Dnajc9 Dnal1 Dnal4 Dnali1 Dnase1 Dnase1l1 Dnase1l2 Dnase1l3 Dnase2a Dnd1 Dner Dnhd1 Dnlz Dnm1 Dnm1l Dnm2 Dnm3 Dnmbp Dnmt1 Dnmt3a Dnmt3b Dnmt3l Dnpep Dnph1
Dnttip1 Dnttip2 Doc2a Doc2b Doc2g Dock1 Dock10 Dock11 Dock2 Dock3 Dock4 Dock5 Dock6 Dock7 Dock8 Dock9 Dohh Dok1 Dok2 Dok3 Dok4 Dok5 Dok6 Dok7 Dolk
Dolpp1 Donson Dop1a Dop1b Dot1l Dpagt1 Dpcd Dpep1 Dpep2 Dpep3 Dpf1 Dpf2 Dpf3 Dph1 Dph2 Dph3 Dph5 Dph6 Dph7 Dpm1 Dpm2 Dpm3 Dpp10 Dpp3 Dpp4
Dpp6 Dpp7 Dpp8 Dpp9 Dppa1 Dppa2 Dppa4 Dppa5a Dpt Dpy19l1 Dpy19l2 Dpy19l3 Dpy19l4 Dpy30 Dpyd Dpys Dpysl2 Dpysl3 Dpysl4 Dpysl5 Dqx1 Dr1 Dram1 Dram2 Drap1
Draxin Drc10 Drc11 Drc11l Drc12 Drc2 Drc3 Drc4 Drc5 Drc7 Drc8 Drd1 Drd2 Drd3 Drd4 Drd5 Drg1 Drg2 Drgx Drosha Drp2 Dsc2 Dsc3 Dscam Dscaml1
Dscc1 Dse Dsel Dsg2 Dsg3 Dsn1 Dsp Dst Dstn Dstyk Dtd1 Dtd2 Dtl Dtna Dtnb Dtnbp1 Dtwd1 Dtwd2 Dtx1 Dtx2 Dtx3 Dtx3l Dtx4 Dtymk Duox1
Duox2 Duoxa1 Duoxa2 Dus1l Dus2 Dus3l Dus4l Dusp1 Dusp10 Dusp11 Dusp12 Dusp13 Dusp14 Dusp15 Dusp16 Dusp18 Dusp19 Dusp2 Dusp22 Dusp23 Dusp26 Dusp28 Dusp29 Dusp3 Dusp4
Dusp5 Dusp6 Dusp7 Dusp8 Dusp9 Dut Dux Duxf3 Dvl1 Dvl2 Dvl3 Dxo Dydc1 Dym Dync1h1 Dync1i1 Dync1i2 Dync1li1 Dync1li2 Dync2h1 Dync2i1 Dync2li1 Dynll1 Dynll2 Dynlrb1
Dynlrb2 Dynlt1 Dynlt2b Dynlt4 Dynlt5 Dyrk1a Dyrk1b Dyrk2 Dyrk3 Dyrk4 Dysf Dzank1 Dzip1 Dzip1l Dzip3 E030018B13Rik E030025P04Rik E030030I06Rik E130114P18Rik E130116L18Rik E130208F15Rik E230025N22Rik E2f1 E2f2 E2f3
E2f4 E2f5 E2f6 E2f7 E2f8 E4f1 Eaf1 Eaf2 Eapp Ear6 Ears2 Ebag9 Ebf1 Ebf2 Ebf3 Ebf4 Ebi3 Ebna1bp2 Ebp Ebpl Ecd Ece1 Ece2 Ecel1 Ech1
Echdc1 Echdc2 Echdc3 Echs1 Eci1 Eci2 Eci3 Ecm1 Ecm2 Ecpas Ecrg4 Ecscr Ecsit Ect2 Ect2l Eda Edar Edaradd Edc3 Edc4 Eddm13 Edem1 Edem2 Edem3 Edf1
Edil3 Edn1 Edn2 Edn3 Ednra Ednrb Edrf1 Eea1 Eed Eef1a1 Eef1a2 Eef1akmt1 Eef1akmt2 Eef1akmt3 Eef1akmt4 Eef1b2 Eef1d Eef1e1 Eef1g Eef2 Eef2k Eef2kmt Eefsec Eeig1 Eeig2
Eepd1 Efcab10 Efcab11 Efcab12 Efcab14 Efcab15 Efcab3 Efcab5 Efcab6 Efcab7 Efcab8 Efcab9 Efcc1 Efemp1 Efemp2 Efhb Efhc1 Efhd1 Efhd2 Efl1 Efna1 Efna2 Efna3 Efna4 Efna5
Efnb1 Efnb2 Efnb3 Efr3a Efr3b Efs Eftud2 Egf Egfem1 Egfl7 Egfl8 Egflam Egfr Egln1 Egln2 Egln3 Egr1 Egr2 Egr3 Egr4 Ehbp1 Ehbp1l1 Ehd1 Ehd2 Ehd3
Ehd4 Ehf Ehhadh Ehmt1 Ehmt2 Ei24 Eid1 Eid2 Eid2b Eif1 Eif1a Eif1ad Eif1ax Eif1b Eif2a Eif2ak1 Eif2ak2 Eif2ak3 Eif2ak4 Eif2b1 Eif2b2 Eif2b3 Eif2b4 Eif2b5 Eif2d
Eif2s1 Eif2s2 Eif2s3x Eif2s3y Eif3a Eif3b Eif3c Eif3d Eif3e Eif3f Eif3g Eif3h Eif3i Eif3j1 Eif3j2 Eif3k Eif3l Eif3m Eif4a1 Eif4a2 Eif4a3 Eif4a3l1 Eif4b Eif4e Eif4e1b
Eif4e2 Eif4e3 Eif4ebp1 Eif4ebp2 Eif4ebp3 Eif4enif1 Eif4g1 Eif4g2 Eif4g3 Eif4h Eif5 Eif5a Eif5a2 Eif5b Eif6 Eipr1 Elac1 Elac2 Elane Elapor1 Elapor2 Elavl1 Elavl2 Elavl3 Elavl4
Elf1 Elf2 Elf3 Elf4 Elf5 Elfn1 Elfn2 Elk1 Elk3 Elk4 Ell Ell2 Ell3 Elmo1 Elmo2 Elmo3 Elmod1 Elmod2 Elmod3 Eln Eloa Elob Eloc Elof1 Elovl1
Elovl2 Elovl3 Elovl4 Elovl5 Elovl6 Elovl7 Elp1 Elp2 Elp3 Elp4 Elp5 Elp6 Emb Emc1 Emc10 Emc2 Emc3 Emc4 Emc6 Emc7 Emc8 Emc9 Emcn Emd Eme1
Eme2 Emg1 Emid1 Emilin1 Emilin2 Emilin3 Eml1 Eml2 Eml3 Eml4 Eml5 Eml6 Emp1 Emp2 Emp3 Emsy Emx1 Emx2 En1 En2 Enah Enc1 Endod1 Endog Endou
Endov Eng Engase Enho Enkd1 Enkur Eno1 Eno2 Eno3 Eno4 Enoph1 Enox1 Enox2 Enpep Enpp1 Enpp2 Enpp3 Enpp4 Enpp5 Enpp6 Ensa Enthd1 Entpd1 Entpd2 Entpd3
Entpd5 Entpd6 Entpd7 Entpd8 Entr1 Entrep1 Entrep2 Entrep3 Eny2 Eogt Eomes Ep300 Ep400 Epas1 Epb41 Epb41l1 Epb41l2 Epb41l3 Epb41l4a Epb41l4b Epb41l5 Epb42 Epc1 Epc2 Epcam
Epdr1 Epg5 Epgn Epha1 Epha10 Epha2 Epha3 Epha4 Epha5 Epha6 Epha7 Epha8 Ephb1 Ephb2 Ephb3 Ephb4 Ephb6 Ephx1 Ephx2 Ephx3 Ephx4 Epm2a Epm2aip1 Epn1 Epn2
Epn3 Epo Epop Eppin Eprs1 Eps15 Eps15l1 Eps8 Eps8l1 Eps8l2 Eps8l3 Epsti1 Epx Eral1 Erap1 Erbb2 Erbb3 Erbb4 Erbin Erc1 Erc2 Ercc1 Ercc2 Ercc3 Ercc4
Ercc5 Ercc6 Ercc6l Ercc6l2 Ercc8 Ereg Erfe Erg Erg28 Ergic1 Ergic2 Ergic3 Erh Eri1 Eri2 Eri3 Erich1 Erich2 Erich3 Erich4 Erich5 Erich6 Erich6b Erlec1 Erlin1
Erlin2 Erln Ermap Ermp1 Ern1 Ern2 Ero1a Ero1b Erp27 Erp29 Erp44 Errfi1 Esam Esco1 Esco2 Esd Esf1 Esm1 Espl1 Espn Espnl Esr1 Esr2 Esrp1 Esrp2
Esrra Esrrb Esrrg Ess2 Esx1 Esyt1 Esyt2 Esyt3 Etaa1 Etf1 Etfa Etfb Etfbkmt Etfdh Etfrf1 Ethe1 Etl4 Etnk1 Etnk2 Etnppl Ets1 Ets2 Etv1 Etv3 Etv4
Etv5 Etv6 Eva1a Eva1b Eva1c Evc Evc2 Evi2a Evi2b Evi5 Evi5l Evl Evpl Evx1 Ewsr1 Exd1 Exd2 Exo1 Exo5 Exoc1 Exoc1l Exoc2 Exoc3 Exoc3l2 Exoc3l4
Exoc4 Exoc5 Exoc6 Exoc6b Exoc7 Exoc8 Exog Exosc1 Exosc10 Exosc2 Exosc3 Exosc4 Exosc5 Exosc7 Exosc8 Exosc9 Exph5 Ext1 Ext2 Extl1 Extl2 Extl3 Eya1 Eya2 Eya3
Eya4 Ezh1 Ezh2 Ezhip Ezr F10 F11r F12 F13a1 F13b F2 F2r F2rl1 F2rl2 F2rl3 F3 F5 F7 F8 F830045P16Rik F8a F930015N05Rik Fa2h Faah Faap100
Faap20 Faap24 Fabp12 Fabp3 Fabp4 Fabp5 Fabp6 Fabp7 Fabp9 Fadd Fads1 Fads2 Fads3 Fads6 Faf1 Faf2 Fah Fahd1 Fahd2a Faim Faim2 Faiml Fam107a Fam107b Fam110a
Fam110b Fam110c Fam110d Fam111a Fam114a1 Fam114a2 Fam117a Fam117b Fam120a Fam120b Fam120c Fam124a Fam124b Fam131a Fam131b Fam131c Fam133b Fam135a Fam135b Fam13a Fam13b Fam13c Fam149a Fam149b Fam151a
Fam151b Fam161a Fam161b Fam162a Fam162b Fam163a Fam163b Fam167a Fam167b Fam168a Fam168b Fam169a Fam169b Fam170b Fam171a1 Fam171a2 Fam171b Fam174a Fam174b Fam174c Fam178b Fam180a Fam181a Fam181b Fam184a
Fam184b Fam185a Fam186a Fam186b Fam187a Fam187b Fam193a Fam193b Fam199x Fam204a Fam20a Fam20b Fam20c Fam216a Fam217a Fam217b Fam219a Fam219b Fam220a Fam221a Fam221b Fam222a Fam222b Fam227a Fam227b
Fam228a Fam228b Fam229a Fam229b Fam234a Fam234b Fam237b Fam240a Fam240b Fam241a Fam241b Fam25a Fam32a Fam3a Fam3b Fam3c Fam3d Fam43a Fam43b Fam47e Fam50a Fam50b Fam53a Fam53b Fam53c
Fam72a Fam76a Fam76b Fam78a Fam78b Fam81a Fam89a Fam89b Fam8a1 Fam90a1b Fam91a1 Fam98a Fam98b Fam98c Fan1 Fanca Fancb Fancc Fancd2 Fancd2os Fance Fancf Fancg Fanci Fancl
Fancm Fank1 Fap Far1 Far2 Farp1 Farp2 Fars2 Farsa Farsb Fas Fasl Fasn Fastk Fastkd1 Fastkd2 Fastkd3 Fastkd5 Fat1 Fat2 Fat3 Fat4 Fate1 Fau Faxc
Faxdc2 Fbf1 Fbh1 Fbl Fblim1 Fbll1 Fbln1 Fbln2 Fbln5 Fbln7 Fbn1 Fbn2 Fbp1 Fbp2 Fbrsl1 Fbxl12 Fbxl13 Fbxl14 Fbxl15 Fbxl16 Fbxl17 Fbxl18 Fbxl19 Fbxl2 Fbxl20
Fbxl21 Fbxl22 Fbxl3 Fbxl4 Fbxl5 Fbxl6 Fbxl7 Fbxl8 Fbxl9 Fbxo10 Fbxo11 Fbxo15 Fbxo16 Fbxo17 Fbxo2 Fbxo21 Fbxo22 Fbxo24 Fbxo25 Fbxo27 Fbxo28 Fbxo3 Fbxo30 Fbxo31 Fbxo32
Fbxo33 Fbxo34 Fbxo36 Fbxo38 Fbxo39 Fbxo4 Fbxo40 Fbxo41 Fbxo42 Fbxo43 Fbxo44 Fbxo45 Fbxo46 Fbxo47 Fbxo48 Fbxo5 Fbxo6 Fbxo7 Fbxo8 Fbxo9 Fbxw10 Fbxw11 Fbxw17 Fbxw2 Fbxw26
Fbxw27 Fbxw4 Fbxw5 Fbxw7 Fbxw8 Fbxw9 Fcamr Fcer1g Fcer2a Fcf1 Fcgbp Fcgbpl1 Fcgr1 Fcgr2b Fcgr3 Fcgr4 Fcgrt Fcho1 Fcho2 Fchsd1 Fchsd2 Fcmr Fcna Fcnb Fcor
Fcrl1 Fcrl2 Fcrl5 Fcrla Fcrlb Fcsk Fdft1 Fdps Fdx1 Fdx2 Fdxacb1 Fdxr Fech Fem1a Fem1al Fem1b Fem1c Fen1 Fer Fer1l4 Fer1l5 Fer1l6 Fermt1 Fermt2 Fermt3
Ferry3 Fes Fetub Fev Fez1 Fez2 Fezf1 Fezf2 Ffar1 Ffar2 Ffar4 Fga Fgd1 Fgd2 Fgd3 Fgd4 Fgd5 Fgd6 Fgf1 Fgf10 Fgf12 Fgf13 Fgf14 Fgf15 Fgf16
Fgf17 Fgf18 Fgf2 Fgf20 Fgf21 Fgf22 Fgf23 Fgf3 Fgf4 Fgf5 Fgf6 Fgf7 Fgf8 Fgf9 Fgfbp1 Fgfbp3 Fgfr1 Fgfr1op2 Fgfr2 Fgfr3 Fgfr4 Fgfrl1 Fggy Fgl2 Fgr
Fh1 Fhad1 Fhdc1 Fhip1a Fhip1b Fhip2a Fhip2b Fhit Fhl1 Fhl2 Fhl3 Fhl4 Fhl5 Fhod1 Fhod3 Fibcd1 Fibin Fibp Ficd Fig4 Figla Fign Fignl1 Fignl2 Filip1
Filip1l Fimp1 Fip1l1 Fis1 Fitm1 Fitm2 Fiz1 Fkbp10 Fkbp11 Fkbp14 Fkbp15 Fkbp1a Fkbp1b Fkbp2 Fkbp3 Fkbp4 Fkbp5 Fkbp6 Fkbp7 Fkbp8 Fkbp9 Fkbpl Fkrp Fktn Flacc1
Flad1 Flcn Flg Fli1 Flii Flna Flnb Flnc Flot1 Flot2 Flrt1 Flrt2 Flrt3 Flt1 Flt3 Flt3l Flt4 Flvcr1 Flvcr2 Flywch1 Flywch2 Fmc1 Fmn1 Fmn2 Fmnl1
Fmnl2 Fmnl3 Fmo1 Fmo2 Fmo3 Fmo5 Fmod Fmr1 Fn1 Fn3k Fn3krp Fnbp1 Fnbp1l Fnbp4 Fndc1 Fndc10 Fndc11 Fndc3a Fndc3b Fndc3c1 Fndc4 Fndc5 Fndc7 Fndc8 Fndc9
Fnip1 Fnip2 Fnta Fntb Focad Folh1 Folr1 Fos Fosb Fosl1 Fosl2 Foxa1 Foxa2 Foxa3 Foxb1 Foxb2 Foxc1 Foxc2 Foxd1 Foxd2 Foxd4 Foxe1 Foxe3 Foxf1 Foxf2
Foxg1 Foxh1 Foxi1 Foxi2 Foxi3 Foxj1 Foxj2 Foxj3 Foxk1 Foxk2 Foxl1 Foxl2 Foxl3 Foxm1 Foxn1 Foxn2 Foxn3 Foxn4 Foxo1 Foxo3 Foxo4 Foxo6 Foxp1 Foxp2 Foxp4
Foxq1 Foxr1 Foxred1 Foxred2 Foxs1 Fpgs Fpgt Fra10ac1 Fras1 Frat1 Frat2 Frem1 Frem2 Frem3 Frg1 Frg2f1 Frk Frmd3 Frmd4a Frmd4b Frmd5 Frmd6 Frmd7 Frmd8 Frmpd1
Frmpd4 Frrs1 Frrs1l Frs2 Frs3 Fry Fryl Frzb Fscn1 Fscn2 Fscn3 Fsd1 Fsd1l Fshr Fsip2 Fst Fstl1 Fstl3 Fstl4 Fstl5 Ftcd Ftdc1 Fth1 Ftl1 Fto
Ftsj1 Ftsj3 Fubp1 Fubp3 Fuca1 Fuca2 Fundc1 Fundc2 Fuom Furin Fus Fut1 Fut10 Fut2 Fut2b Fut4 Fut7 Fut8 Fut9 Fuz Fv1 Fxn Fxr1 Fxr2 Fxyd1
Fxyd3 Fxyd4 Fxyd5 Fxyd6 Fxyd7 Fyb1 Fyb2 Fyco1 Fyn Fyttd1 Fzd1 Fzd10 Fzd2 Fzd3 Fzd4 Fzd5 Fzd6 Fzd7 Fzd8 Fzd9 Fzr1 G0s2 G2e3 G3bp1 G3bp2
G430049J08Rik G430095P16Rik G6pc1 G6pc2 G6pc3 G6pdx Gaa Gab1 Gab2 Gab3 Gabarap Gabarapl1 Gabarapl2 Gabbr1 Gabbr2 Gabpa Gabpb1 Gabpb2 Gabra1 Gabra2 Gabra3 Gabra4 Gabrb1 Gabrb2 Gabrb3
Gabrd Gabre Gabrg1 Gabrg3 Gabrp Gabrq Gabrr2 Gad1 Gad2 Gadd45a Gadd45b Gadd45g Gak Gal Gal3st1 Gal3st2 Gal3st3 Gal3st4 Galc Gale Galk1 Galk2 Galm Galns Galnt1
Galnt10 Galnt11 Galnt12 Galnt13 Galnt14 Galnt15 Galnt16 Galnt17 Galnt18 Galnt2 Galnt3 Galnt4 Galnt6 Galnt7 Galnt9 Galntl5 Galr1 Galr2 Galr3 Galt Gamt Gan Ganab Ganc Gap43
Gapdh Gapdhs Gapt Gapvd1 Gar1 Garem1 Garem2 Garin1a Garin1b Garin3 Garin4 Garin5a Garin5b Garnl3 Garre1 Gars1 Gart Gas1 Gas2 Gas2l1 Gas2l2 Gas2l3 Gas7 Gask1a Gask1b
Gast Gata1 Gata2 Gata3 Gata3os Gata3un Gata4 Gata5 Gata6 Gatad1 Gatad2a Gatad2b Gatb Gatc Gatd1 Gatd3a Gatm Gba1 Gba2 Gbe1 Gbf1 Gbgt1 Gbp11 Gbp2 Gbp4
Gbp5 Gbp6 Gbp7 Gbp8 Gbp9 Gbx1 Gbx2 Gca Gcat Gcc1 Gcc2 Gcdh Gcfc2 Gcgr Gch1 Gchfr Gck Gckr Gclc Gclm Gcm2 Gcn1 Gcnt1 Gcnt2 Gcnt3
Gcnt4 Gcnt7 Gcsam Gcsh Gda Gdap1 Gdap1l1 Gdap2 Gde1 Gdf1 Gdf10 Gdf11 Gdf15 Gdf2 Gdf3 Gdf5 Gdf6 Gdf7 Gdf9 Gdi1 Gdi2 Gdnf Gdpd1 Gdpd2 Gdpd3
Gdpd4 Gdpd5 Gdpgp1 Gem Gemin2 Gemin4 Gemin5 Gemin6 Gemin7 Gemin8 Gen1 Get1 Get3 Get4 Gfap Gfer Gfi1b Gfm1 Gfm2 Gfod1 Gfod2 Gfpt1 Gfpt2 Gfra1 Gfra2
Gfra3 Gfra4 Gfus Gfy Gga1 Gga2 Gga3 Ggact Ggct Ggcx Ggh Ggn Ggnbp1 Ggnbp2 Ggps1 Ggt1 Ggt5 Ggt6 Ggt7 Ggta1 Gh Ghdc Ghitm Ghr Ghrh
Ghrhr Ghrl Ghsr Gid4 Gid8 Gigyf1 Gigyf2 Gimap1 Gimap4 Gimap5 Gimap6 Gimap7 Gimap8 Gimap9 Gimd1 Gin1 Ginm1 Gins1 Gins2 Gins3 Gins4 Gipc1 Gipc2 Gipc3 Gipr
Git1 Git2 Gja1 Gja10 Gja3 Gja4 Gja5 Gjb1 Gjb2 Gjb3 Gjb4 Gjb5 Gjb6 Gjc1 Gjc2 Gjd2 Gjd3 Gjd4 Gk Gk5 Gkap1 Gkn1 Gla Glb1 Glb1l
Glb1l2 Glcci1 Glce Gldc Gldn Gle1 Glg1 Gli1 Gli2 Gli3 Glipr1 Glipr1l1 Glipr1l2 Glipr2 Glis1 Glis2 Glis3 Glmn Glmp Glo1 Glod4 Glp1r Glp2r Glra1 Glra2
Glra3 Glrb Glrp1 Glrx Glrx2 Glrx3 Glrx5 Gls Gls2 Glt1d1 Glt28d2 Glt6d2 Glt8d1 Glt8d2 Gltd3 Gltp Gltpd2 Glud1 Glul Glyat Glyctk Glyr1 Gm10032 Gm10135 Gm10160
Gm10181 Gm10188 Gm10190 Gm10198 Gm10203 Gm10217 Gm10271 Gm10277 Gm10295 Gm10300 Gm10306 Gm10308 Gm10382 Gm10384 Gm10392 Gm10401 Gm10406 Gm10428 Gm10447 Gm10521 Gm10549 Gm10577 Gm10642 Gm10643 Gm10644
Gm10645 Gm10663 Gm10699 Gm10715 Gm10717 Gm10718 Gm10719 Gm10720 Gm10721 Gm10722 Gm10750 Gm10762 Gm10775 Gm10778 Gm10800 Gm10803 Gm10837 Gm10840 Gm10842 Gm10845 Gm10941 Gm10961 Gm10964 Gm10974 Gm11042
Gm11060 Gm11096 Gm1110 Gm11110 Gm11116 Gm11146 Gm11149 Gm11168 Gm11175 Gm11214 Gm1123 Gm11444 Gm11627 Gm11733 Gm11939 Gm11992 Gm12258 Gm12353 Gm12689 Gm12728 Gm128 Gm12830 Gm12887 Gm13090 Gm13199
Gm13274 Gm13275 Gm13278 Gm13283 Gm13539 Gm13547 Gm136 Gm13889 Gm14137 Gm14190 Gm14214 Gm14322 Gm14325 Gm14326 Gm14393 Gm14401 Gm14403 Gm14406 Gm14410 Gm14412 Gm14418 Gm14443 Gm14548 Gm14569 Gm15217
Gm15517 Gm15557 Gm15737 Gm16181 Gm16253 Gm16503 Gm17078 Gm17174 Gm17268 Gm17324 Gm17349 Gm17364 Gm17387 Gm17409 Gm17455 Gm17482 Gm17535 Gm17545 Gm17571 Gm17606 Gm19426 Gm19684 Gm20390 Gm20403 Gm20422
Gm20431 Gm20441 Gm20449 Gm20458 Gm20479 Gm20481 Gm20489 Gm20503 Gm20509 Gm20517 Gm20518 Gm20521 Gm20532 Gm20537 Gm20538 Gm20547 Gm20604 Gm20661 Gm20662 Gm20683 Gm20695 Gm20696 Gm20708 Gm20715 Gm20721
Gm21738 Gm2174 Gm21915 Gm21954 Gm21958 Gm21969 Gm21974 Gm21981 Gm21985 Gm21992 Gm2237 Gm2381 Gm26566 Gm26596 Gm266 Gm26602 Gm26620 Gm26897 Gm26920 Gm26938 Gm26965 Gm27021 Gm27029 Gm28036 Gm28038
Gm28041 Gm28042 Gm28043 Gm28044 Gm28047 Gm28051 Gm28053 Gm28269 Gm28308 Gm28372 Gm28374 Gm28539 Gm28557 Gm28778 Gm28845 Gm2897 Gm29094 Gm29394 Gm29427 Gm29609 Gm2974 Gm2a Gm3086 Gm3164 Gm3248
Gm3252 Gm3264 Gm3336 Gm3411 Gm3468 Gm3604 Gm3625 Gm3646 Gm3667 Gm37240 Gm3727 Gm37389 Gm3739 Gm37988 Gm38392 Gm4131 Gm42674 Gm42688 Gm42791 Gm42878 Gm42957 Gm43191 Gm43302 Gm43517 Gm43552
Gm43720 Gm43738 Gm44503 Gm4707 Gm4779 Gm4791 Gm4792 Gm4861 Gm49342 Gm49486 Gm49948 Gm5082 Gm5089 Gm5105 Gm5111 Gm5113 Gm5134 Gm5148 Gm5150 Gm525 Gm527 Gm5414 Gm5444 Gm5447 Gm5464
Gm5468 Gm5475 Gm5617 Gm5627 Gm57858 Gm5901 Gm6034 Gm6133 Gm6658 Gm6812 Gm6871 Gm6899 Gm7008 Gm7276 Gm7324 Gm773 Gm8108 Gm8113 Gm815 Gm8206 Gm8237 Gm826 Gm8281 Gm8369 Gm867
Gm973 Gm9776 Gm9817 Gm9821 Gm9837 Gm9881 Gm9903 Gm9918 Gm9925 Gm9936 Gm9945 Gm9949 Gm9955 Gm9958 Gm9961 Gm9978 Gm9996 Gmcl1 Gmds Gmeb1 Gmeb2 Gmfb Gmfg Gmip Gmnn
Gmppa Gmppb Gmpr Gmpr2 Gmps Gna11 Gna12 Gna13 Gna14 Gna15 Gnai1 Gnai2 Gnai3 Gnal Gnao1 Gnaq Gnas Gnat1 Gnat2 Gnaz Gnb1 Gnb1l Gnb2 Gnb3 Gnb4
Gnb5 Gne Gng10 Gng11 Gng12 Gng13 Gng14 Gng2 Gng3 Gng4 Gng5 Gng7 Gng8 Gngt1 Gngt2 Gnl1 Gnl2 Gnl3 Gnl3l Gnmt Gnpat Gnpda1 Gnpda2 Gnpnat1 Gnptab
Gnptg Gnrh1 Gns Golga1 Golga2 Golga3 Golga4 Golga5 Golga7 Golga7b Golgb1 Golim4 Golm1 Golm2 Golph3 Golph3l Golt1a Golt1b Gon4l Gon7 Gopc Gorab Gorasp1 Gorasp2 Gosr1
Gosr2 Got1 Got1l1 Got2 Gp1ba Gp1bb Gp5 Gp9 Gpa33 Gpaa1 Gpalpp1 Gpam Gpank1 Gpat2 Gpat3 Gpat4 Gpatch1 Gpatch11 Gpatch2 Gpatch2l Gpatch3 Gpatch4 Gpatch8 Gpbar1 Gpbp1
Gpbp1l1 Gpc1 Gpc2 Gpc3 Gpc4 Gpc5 Gpc6 Gpcpd1 Gpd1 Gpd1l Gpd2 Gper1 Gpha2 Gphn Gphr Gpi1 Gpld1 Gpm6a Gpm6b Gpn1 Gpn2 Gpn3 Gpnmb Gpr101 Gpr107
Gpr108 Gpr119 Gpr12 Gpr132 Gpr135 Gpr137 Gpr137b Gpr137c Gpr139 Gpr141 Gpr143 Gpr146 Gpr149 Gpr150 Gpr152 Gpr153 Gpr155 Gpr156 Gpr157 Gpr158 Gpr15lg Gpr160 Gpr161 Gpr162 Gpr165
Gpr17 Gpr171 Gpr173 Gpr174 Gpr176 Gpr179 Gpr18 Gpr180 Gpr183 Gpr19 Gpr20 Gpr21 Gpr25 Gpr26 Gpr27 Gpr3 Gpr31 Gpr34 Gpr35 Gpr37 Gpr37l1 Gpr39 Gpr4 Gpr45 Gpr55
Gpr6 Gpr61 Gpr62 Gpr63 Gpr65 Gpr68 Gpr75 Gpr83 Gpr84 Gpr85 Gpr87 Gpr88 Gprasp1 Gprasp2 Gprasp3 Gprc5a Gprc5b Gprc5c Gprc6a Gprin1 Gprin2 Gprin3 Gps1 Gps2 Gpsm1
Gpsm2 Gpsm3 Gpt Gpt2 Gpx1 Gpx3 Gpx4 Gpx7 Gpx8 Gramd1a Gramd1b Gramd1c Gramd2a Gramd2b Gramd4 Grap Grap2 Grb10 Grb14 Grb2 Grb7 Grcc10 Greb1 Greb1l Grem1
Grem2 Grep1 Grhl1 Grhl2 Grhl3 Grhpr Gria1 Gria2 Gria3 Gria4 Grid1 Grid2 Grid2ip Grifin Grik2 Grik3 Grik4 Grik5 Grin1 Grin2a Grin2b Grin2c Grin2d Grin3a Grin3b
Grina Grip1 Grip2 Gripap1 Grk1 Grk2 Grk3 Grk4 Grk5 Grk6 Grm1 Grm2 Grm3 Grm4 Grm5 Grm6 Grm7 Grm8 Grn Grp Grpel1 Grpel2 Grsf1 Grtp1 Grwd1
Gsap Gsc Gsc2 Gscdt Gsdma Gsdma2 Gsdmd Gsdme Gse1 Gsg1 Gsg1l Gsk3a Gsk3b Gskip Gsn Gspt1 Gsr Gss Gsta1 Gsta2 Gsta3 Gsta4 Gstcd Gstk1 Gstm1
Gstm2 Gstm3 Gstm4 Gstm5 Gstm6 Gstm7 Gsto1 Gsto2 Gstp1 Gstp2 Gstp3 Gstt1 Gstt2 Gstt3 Gstt4 Gstz1 Gsx1 Gsx2 Gtf2a1 Gtf2a1l Gtf2a2 Gtf2b Gtf2e1 Gtf2e2 Gtf2f1
Gtf2f2 Gtf2h1 Gtf2h2 Gtf2h3 Gtf2h4 Gtf2h5 Gtf2i Gtf2ird1 Gtf2ird2 Gtf3a Gtf3c1 Gtf3c2 Gtf3c3 Gtf3c4 Gtf3c5 Gtf3c6 Gtpbp1 Gtpbp10 Gtpbp2 Gtpbp3 Gtpbp4 Gtpbp6 Gtpbp8 Gtse1 Gtsf1
Guca2a Guca2b Gucd1 Gucy1a1 Gucy1a2 Gucy1b1 Gucy1b2 Gucy2d Gucy2e Guf1 Guk1 Gulo Gulp1 Gusb Gvin1 Gxylt1 Gxylt2 Gyg1 Gykl1 Gypa Gypc Gys1 Gys2 Gzf1 Gzma
Gzmb Gzmm Gzmn H13 H1f0 H1f1 H1f10 H1f2 H1f3 H1f4 H1f5 H1f6 H1f8 H1f9 H2-Aa H2-Ab1 H2-D1 H2-DMa H2-DMb2 H2-Eb1 H2-Eb2 H2-K1 H2-M10.2 H2-M11 H2-M3
H2-M5 H2-Ob H2-Q1 H2-Q10 H2-Q4 H2-Q6 H2-Q7 H2-T10 H2-T13 H2-T22 H2-T23 H2-T24 H2-T3 H2-T5 H2ab2 H2ac1 H2ac10 H2ac11 H2ac12 H2ac13 H2ac15 H2ac18 H2ac20 H2ac21 H2ac22
H2ac23 H2ac25 H2ac4 H2ac6 H2ac7 H2ac8 H2aj H2ax H2az1 H2az2 H2bc1 H2bc12 H2bc14 H2bc18 H2bc21 H2bc22 H2bc27 H2bc3 H2bc4 H2bc7 H2bc9 H2bl1 H2bw2 H3-3a H3c1
H3c2 H4c1 H60b H60c H6pd Haao Habp2 Habp4 Hacd1 Hacd2 Hacd3 Hacd4 Hace1 Hacl1 Hacl2 Hadh Hadha Hadhb Hagh Haghl Hal Hamp Hand1 Hap1 Hapln1
Hapln2 Hapln3 Hapln4 Harbi1 Hars1 Hars2 Has2 Has3 Haspin Hat1 Haus1 Haus2 Haus3 Haus4 Haus5 Haus6 Haus7 Haus8 Havcr1 Havcr2 Hax1 Hba-a1 Hba-x Hbb-bs Hbegf
Hbp1 Hbq1a Hbq1b Hbs1l Hc Hcar1 Hcar2 Hccs Hcfc1 Hcfc1r1 Hcfc2 Hck Hcls1 Hcn1 Hcn2 Hcn3 Hcn4 Hcrt Hcrtr1 Hcrtr2 Hcst Hdac1 Hdac10 Hdac11 Hdac4
Hdac5 Hdac6 Hdac7 Hdac8 Hdac9 Hdc Hddc2 Hddc3 Hdgf Hdgfl2 Hdgfl3 Hdhd2 Hdhd3 Hdhd5 Hdlbp Hdx Heatr1 Heatr3 Heatr5a Heatr5b Heatr6 Heatr9 Hebp1 Hebp2 Heca
Hectd1 Hectd2 Hectd3 Hectd4 Hecw2 Heg1 Helb Hells Helq Helt Helz Helz2 Hemgn Hemk1 Hemk2 Henmt1 Hepacam2 Heph Herc1 Herc2 Herc3 Herc4 Herc6 Herpud1 Herpud2
Hes1 Hes2 Hes3 Hes5 Hes6 Hes7 Hesx1 Hexa Hexb Hexd Hexim1 Hexim2 Hey2 Heyl Hfe Hfm1 Hgf Hgfac Hgh1 Hgs Hgsnat Hhat Hhatl Hhex Hhip
Hhipl1 Hhla1 Hibadh Hibch Hic1 Hic2 Hid1 Hif1a Hif1an Hif3a Higd1a Higd1b Higd2a Hikeshi Hilpda Hinfp Hint1 Hint2 Hint3 Hip1 Hip1r Hipk1 Hipk2 Hipk3 Hipk4
Hira Hirip3 Hist1h2ap Hivep1 Hivep2 Hivep3 Hjurp Hk1 Hk2 Hk3 Hkdc1 Hlcs Hlf Hltf Hlx Hmbox1 Hmbs Hmces Hmcn1 Hmcn2 Hmg20a Hmg20b Hmga1 Hmga2 Hmgb1
Hmgb2 Hmgb3 Hmgcl Hmgcll1 Hmgcr Hmgcs1 Hmgn1 Hmgn2 Hmgn3 Hmgn5 Hmgxb3 Hmgxb4 Hmmr Hmox1 Hmox2 Hmx1 Hmx2 Hmx3 Hnf1a Hnf1b Hnf4a Hnmt Hnrnpa0 Hnrnpa1 Hnrnpa2b1
Hnrnpa3 Hnrnpab Hnrnpc Hnrnpd Hnrnpdl Hnrnpf Hnrnph1 Hnrnph2 Hnrnph3 Hnrnpk Hnrnpl Hnrnpll Hnrnpm Hnrnpr Hnrnpu Hnrnpul1 Hnrnpul2 Hoatz Hoga1 Homer1 Homer2 Homer3 Homez Hook1 Hook2
Hook3 Hopx Hormad1 Hormad2 Hoxa1 Hoxa10 Hoxa11 Hoxa2 Hoxa3 Hoxa4 Hoxa5 Hoxa6 Hoxa7 Hoxa9 Hoxb1 Hoxb13 Hoxb2 Hoxb3 Hoxb4 Hoxb5 Hoxb6 Hoxb7 Hoxb8 Hoxb9 Hoxc10
Hoxc11 Hoxc12 Hoxc13 Hoxc4 Hoxc5 Hoxc6 Hoxc8 Hoxc9 Hoxd1 Hoxd10 Hoxd13 Hoxd3 Hoxd4 Hoxd8 Hoxd9 Hp Hp1bp3 Hpca Hpcal1 Hpcal4 Hpd Hpdl Hpf1 Hpgd Hpgds
Hpn Hps1 Hps3 Hps4 Hps5 Hps6 Hpse Hpse2 Hpx Hr Hras Hrc Hrct1 Hrh1 Hrh2 Hrh3 Hrh4 Hrk Hrob Hs1bp3 Hs2st1 Hs3st1 Hs3st2 Hs3st3a1 Hs3st3b1
Hs3st4 Hs3st5 Hs3st6 Hs6st1 Hs6st2 Hs6st3 Hsbp1 Hscb Hsd11b1 Hsd11b2 Hsd17b1 Hsd17b10 Hsd17b11 Hsd17b12 Hsd17b13 Hsd17b14 Hsd17b2 Hsd17b3 Hsd17b4 Hsd17b7 Hsd17b8 Hsd3b2 Hsd3b3 Hsd3b6 Hsd3b7
